# s100a13

Organism: Homo sapiens
Source: Harmonizome dataset GeneRIF Biological Term Annotations
Set type: biological term
Association: gene-biological term associations from literature-supported statements describing functions of genes
Measurement: association by literature curation

S100 calcium binding protein A13. The protein encoded by this gene is a member of the S100 family of proteins containing 2 EF-hand calcium-binding motifs. S100 proteins are localized in the cytoplasm and/or nucleus of a wide range of cells, and involved in the regulation of a number of cellular processes such as cell cycle progression and differentiation. S100 genes include at least 13 members which are located as a cluster on chromosome 1q21. This protein is widely expressed in various types of tissues with a high expression level in thyroid gland. In smooth muscle cells, this protein co-expresses with other family members in the nucleus and in stress fibers, suggesting diverse functions in signal transduction. Multiple alternatively spliced transcript variants encoding the same protein have been found for this gene. [provided by RefSeq, Jul 2008] (NCBI Entrez Gene Database, 6284)

Genes (5):
FGF1 S100A13 S100A4 AGER ENG
